olefinic compound metabolic process
Sus scrofa, Gene Ontology annotations

The chemical reactions and pathways involving an olefinic compound, any compound which contains a carbon-carbon double bond (aka C=C).

Identifier: GO:0120254
Synonyms: alkene substituted compound metabolic process; alkene substituted compound metabolism
Parent terms: is a metabolic process
Child terms with annotated genes: arachidonate metabolic process (33); aldosterone metabolic process (3); cortisol metabolic process (4); progesterone metabolic process (7); retinol metabolic process (37); retinal metabolic process (9); linoleic acid metabolic process (6); olefinic compound biosynthetic process (4)
Aspect: biological process
Evidence codes: IEA electronic annotation

Genes annotated directly (1):
- RPE65 (retinoid isomerohydrolase RPE65): involved in, IEA

Further genes annotated to more specific terms (83):
GPX1 CYP2E1 CYP2U1 PTGS1 CYP1A2 A0A287APX3 PRXL2B RDH11 ALOX15 MGLL RDH13 PTGES3 RBP4 LOC110259135 CTHRC1 LOC100512795 CYP2C33 CYP17A1 CYP46A1 ABCA4 CYP2B6B PNPLA4 A0A287B476 DAGLA BCO1
CYP2G2 PNPLA8 LIPE DHRS9 SDR9C7 A0A287BB58 ALOX5 PTGIS BDKRB1 PTGS2 DHRS4 ADH4 CYP11A1 CACNA1H AKR1C3 CYP11B1 CYP2C42 CYP1B1 EDNRB ALOX12 RDH12 RETSAT CYP2D6 PNLIP PLA2G2F
RDH16 ALOX15B DGAT1 LOC100626199 CYP2F1 LOC100512656 SRD5A2 EPHX1 RDH10 HSD17B6 ALDH1A3 LRAT DGAT2 ADH1C AWAT2 DHRS7 PLB1 GPX4 DHRS3 RDH14 RDH8 CYP2C301 CYP2C297 PTGES2 ALOXE3
STAT5B AKR1C1 ALOX12B BCO2 LOC100739741 AKR1C2 PNPLA2 AKR1B1
